GO term: homoserine O-acetyltransferase activity
Species: Candidozyma auris
Database: Gene Ontology annotations
Description: Catalysis of the reaction: L-homoserine + acetyl-CoA = O-acetyl-L-homoserine + CoA.
Identifier: GO:0004414
Parent terms: is a O-acetyltransferase activity
Aspect: molecular function
Evidence codes: IEA electronic annotation

Genes annotated directly (2):
- CJI97_001732: enables, IEA
- CJI97_002761: enables, IEA
